Disease: mucopolysaccharidosis
Species: Homo sapiens
Database: GenCC gene-disease validity submissions
Identifier: MONDO:0019249

Genes (1):
- ARSK (arylsulfatase family member K): strong (autosomal recessive, PanelApp Australia) PMID:32856704 PMID:34916232
